transcription cis-regulatory region binding
Homo sapiens, Gene Ontology annotations

Binding to a specific sequence of DNA that is part of a regulatory region that controls transcription of that section of the DNA. The transcribed region might be described as a gene, cistron, or operon.

Identifier: GO:0000976
Synonyms: transcription regulatory region sequence-specific DNA binding
Parent terms: is a transcription regulatory region nucleic acid binding; is a sequence-specific double-stranded DNA binding
Child terms with annotated genes: RNA polymerase II transcription regulatory region sequence-specific DNA binding (1363); cis-regulatory region sequence-specific DNA binding (1171); RNA polymerase III transcription regulatory region sequence-specific DNA binding (9); mitochondrial promoter sequence-specific DNA binding (2); core promoter sequence-specific DNA binding (48); transcription termination site sequence-specific DNA binding (2); intronic transcription regulatory region sequence-specific DNA binding (12); RNA polymerase I transcription regulatory region sequence-specific DNA binding (11); purine-rich negative regulatory element binding (4)
Aspect: molecular function
Further genes annotated only to more specific terms: 1203
Evidence codes: IBA biological aspect of ancestor; IC inferred by curator; IDA direct assay; IEA electronic annotation; IMP mutant phenotype; ISS sequence or structural similarity; TAS traceable author statement

Genes annotated directly (171):
- RFX3: enables, IDA PMID:20148032; IEA
- SOX18: enables, IDA PMID:18065521; IEA
- HNF4A: enables, IDA PMID:16488887; IEA
- TP53: enables, IDA PMID:15710329; IDA PMID:16131611; IDA PMID:17996705; IEA
- XBP1 (X-box binding protein 1): enables, IDA PMID:23184933; IDA PMID:25190803
- HMGB1: enables, IDA (has input TNF) PMID:19158276
- SMAD6: enables, IDA PMID:16491121
- GATA1: enables, IMP PMID:10700180
- NR1H3: contributes to, IDA PMID:18511497; IEA | enables, IDA PMID:19229075
- RUNX1: enables, IDA PMID:21873977
- TNF: enables, IDA PMID:17350185
- PRDM5: enables, IDA PMID:17636019; IEA
- TFEB: enables, IDA PMID:19556463; IEA
- DUX4: enables, IDA PMID:17984056
- KLF1: enables, IDA PMID:20676099
- ZNF639: enables, IDA PMID:20484494
- ATF6: enables, IDA PMID:16469704
- POU5F1: enables, IDA (has input RNAcentral:URS00004F4657_9606) PMID:19409607; IDA PMID:19736317
- SP1: enables, IDA PMID:18293083; IDA PMID:18850004
- ETS1: enables, IDA (has input NR4A1) PMID:31146003
- CTCFL: enables, IDA PMID:18413740
- TBX21 (T-box transcription factor 21): enables, IDA PMID:19805038
- HHEX: enables, IDA PMID:18755198; TAS PMID:19324893
- CEBPB: enables, IDA (has input IL1B; occurs in monocyte; happens during cellular response to lipopolysaccharide; has input IL6; occurs in monocyte) PMID:30355733; IEA
- FOXH1 (forkhead box H1): enables, ISS; IBA; IEA
- HAND1: contributes to, IDA PMID:11802795
- GFI1: enables, IDA PMID:15947108
- NR1H4: enables, IMP PMID:26888176
- ZBTB14: enables, IDA PMID:17714511; IEA
- TFAP4: enables, IDA PMID:14645924; IDA PMID:16540471; IDA PMID:2833704; IEA
- GABPB2 (GA binding protein transcription factor subunit beta 2): enables, IDA PMID:9857059; IBA
- HMGA2: enables, IDA PMID:17426251
- TAF9: enables, IDA PMID:19251649
- AR: enables, IDA PMID:18487222; IDA PMID:19886863
- BASP1: enables, ISS; IBA; IEA
- TCF7: enables, IDA PMID:18579517; IDA PMID:20128911; IEA
- FOS: enables, IDA PMID:9732876
- ZNF217: enables, IDA PMID:18625718
- GRHL1: enables, IDA PMID:18288204; IEA
- ZBTB8A: enables, IDA PMID:23329847
- PER1: enables, IBA; IEA
- GLI1: enables, IDA PMID:17035233
- PPARG: enables, IDA PMID:18293083; ISS
- CEBPA: enables, IDA PMID:12695546; IDA PMID:28186500; IEA
- PRDM9: enables, IMP PMID:29072575
- NKX3-1: enables, IDA PMID:19263243; IDA PMID:20855495
- GATA4: enables, IDA PMID:9566909; IEA
- AHR: enables, IDA PMID:15681594; IBA
- ATF3: enables, IDA (has input TNFRSF10B) PMID:24939851
- DDIT3: enables, IC PMID:15322075; IDA (has input TNFRSF10B) PMID:24939851; ISS (has input PPP1R15A; part of endoplasmic reticulum unfolded protein response; has input ERO1A; part of endoplasmic reticulum unfolded protein response); IEA
- SOX5: enables, IDA PMID:26525805; IEA
- SOX13 (SRY-box transcription factor 13): enables, IDA PMID:26525805; IEA
- NANOG: enables, IDA PMID:25825768
- KMT2D: enables, IDA PMID:16603732
- ATOH7: enables, IDA PMID:31696227; IEA
- FOXC1: enables, IDA PMID:17210863; IDA PMID:19279310; IDA PMID:25786029; IDA PMID:27804176; 2 more
- TCF12 (transcription factor 12): contributes to, IDA PMID:11802795
- ELK1 (ETS transcription factor ELK1): enables, IDA (has input NR4A1) PMID:31146003
- TBP: enables, IDA PMID:16540471; IDA PMID:7933101; IDA PMID:9027316
- MZF1: enables, IDA PMID:15541732
- TFAP2A: enables, IDA PMID:12586840; IDA (has input HYAL1) PMID:18718911; IDA (has input NR4A1) PMID:31146003
- CREB3L1: enables, ISS (has input HSPA5)
- CDK5RAP2: enables, IDA PMID:19282672
- BRD7: enables, IDA PMID:20228809
- HDAC5: contributes to, IDA PMID:19351956
- ERBB4: enables, IMP PMID:15534001
- ATMIN: enables, IEA; IBA
- RBBP5: enables, IDA PMID:16603732
- NFYA: contributes to, IDA PMID:11256944; IEA
- PRDM16: enables, IDA PMID:12816872
- BRCA1: enables, IDA PMID:20820192; IEA
- HDAC4: contributes to, IDA PMID:18850004
- ZNF174: enables, IDA PMID:7673192
- DLX5: enables, IDA PMID:19497851; IEA
- NFYB: contributes to, IDA PMID:11256944; IEA
- RFX6: enables, IDA PMID:20148032
- CREB3L2: enables, IMP PMID:17178827; IEA
- WT1: enables, IDA PMID:1332065; IDA PMID:16467207; IDA PMID:7585606; IDA PMID:7588596; 1 more
- YY1: enables, IDA PMID:9857059
- FOXA3: enables, IMP PMID:12695546; IMP PMID:18239190; IMP PMID:9369482; IEA
- ZNF335 (zinc finger protein 335): enables, ISS; IBA; IEA
- NKX2-1: enables, IDA PMID:14960358; IDA PMID:1735431; IMP PMID:19176457; IDA PMID:7559607; 1 more
- PBX1: enables, IDA PMID:9191052
- SMARCA2: enables, IDA PMID:17984088
- ZNF746: enables, IDA PMID:21376232; IDA (occurs in striatum) PMID:21376232
- STAT3: enables, IDA PMID:17324931
- MACROH2A1: enables, IDA PMID:19734898; IDA PMID:20008927
- FOXA1: enables, IDA PMID:16087863; IDA PMID:16331276; IDA PMID:19127412; IEA
- EGR1: enables, IDA (has input HYAL1) PMID:18718911; IEA
- GABPB1: enables, IDA PMID:9857059; IBA
- SOX2: enables, IDA PMID:18407919; IEA
- MEN1: enables, IDA PMID:20484083; IBA; IEA
- HMGB2: enables, IDA PMID:19965638
- ZNF263 (zinc finger protein 263): enables, IDA PMID:32051553; IDA PMID:32277030
- ARID5B: enables, IDA PMID:21532585; IBA
- BRD4: enables, IDA PMID:23086925
- XRCC6: enables, IDA PMID:18809223
- TAF2: enables, IMP PMID:10409744; IBA; IEA
- ZNF658: enables, IDA PMID:25582195; IBA
- HSF1: enables, IDA (has input SPI1; happens during macrophage differentiation) PMID:24504023
- SMAD4: enables, IDA PMID:17438144
- HNF1A: enables, IDA PMID:12453420; IDA PMID:15961790
- PER2: enables, ISS; IBA
- CDX1: enables, IDA PMID:24623306
- ZBTB48: enables, IDA PMID:28500257
- CHD3: enables, IDA PMID:27068747
- ZNF579: enables, IDA PMID:32096311
- GATA5: enables, IDA PMID:9566909; IEA
- REST: enables, IDA PMID:17555596; IBA; IEA
- HNRNPL: enables, IDA PMID:11809897
- ZNF808: enables, IDA PMID:37973953; IBA
- FOXA2: enables, IMP PMID:15737987; IEA
- GABPA: enables, IDA PMID:9857059
- TAF7: enables, IDA PMID:18391197
- SNCA: enables, TAS (has input PPARGC1A) PMID:24252804
- KCNH2: enables, IDA (has input NR4A1) PMID:31146003
- IRF1 (interferon regulatory factor 1): enables, IDA PMID:32385160; IEA
- CTCF (CCCTC-binding factor): enables, IDA PMID:18413740
- ETV5: enables, IDA PMID:19443906
- OVOL2: enables, IDA PMID:19700410
- ATF6B: enables, IDA PMID:11256944
- MACROH2A2: enables, IDA PMID:19734898
- NKX2-5: enables, IDA PMID:19479054; IDA PMID:29899023
- HAND2: contributes to, ISS; IEA
- YAP1: enables, IDA PMID:18280240
- SMAD3: enables, IDA PMID:9732876
- ATF4 (activating transcription factor 4): contributes to, IDA PMID:12871976 | enables, IDA (has input PRKN) PMID:21113145; TAS (has input PRKN) PMID:23392669
- TBL1X (transducin beta like 1 X-linked): enables, IDA PMID:18193033; IBA
- NFE2L2: enables, IDA (has input NQO1) PMID:17015834; IDA PMID:20452972; TAS (has input TXN) PMID:24252804; IEA
- CREB3L3: enables, IDA PMID:16469704
- PROX1: enables, IDA PMID:19210544
- PAX8 (paired box 8): enables, IDA PMID:15356023; IEA
- TBL1XR1: enables, IDA PMID:18193033; ISS; IBA; IEA
- ZFHX3: enables, IDA PMID:11312261
- RXRA: contributes to, IEA | enables, IDA PMID:18511497
- NR1D1: enables, IDA PMID:18511497; IEA
- SIX1: enables, IDA PMID:16670092
- ASH2L: enables, IDA PMID:16603732; IBA
- JUND: enables, IDA PMID:1903194; IEA
- ZBED2: enables, IDA PMID:32385160
- SPI1: enables, IMP (has input UniProtKB:Q6KAS7) PMID:27506447; IDA (has input NR4A1) PMID:31146003
- NFYC (nuclear transcription factor Y subunit gamma): contributes to, IDA PMID:11256944; IEA
- PITX2: enables, IDA PMID:12612071; IDA PMID:9685346
- BCOR: enables, IMP PMID:19578371
- MESP1: enables, IDA PMID:18297060
- FOXK2: enables, IDA PMID:22083952; IEA
- NFKB1: enables, IDA PMID:16938301; IDA PMID:17426251; IDA (has input HYAL1) PMID:18718911
- DUX4L9: enables, IDA PMID:17984056
- FOXK1: enables, IDA PMID:17670796; IDA PMID:25402684; IDA PMID:29861159; IEA
- KLF11: enables, IDA PMID:21171965
- GATA3: enables, IDA PMID:19723756; IDA PMID:19735555; IDA PMID:19805038; IDA PMID:20189993; 1 more
- SOX6 (SRY-box transcription factor 6): enables, IDA PMID:26525805; IEA
- TCF3: contributes to, IDA PMID:11802795
- TCF7L2: enables, IDA PMID:20128911
- RELA: enables, IDA PMID:17350185
- MSX1: contributes to, IEA | enables, ISS
- NR5A2 (nuclear receptor subfamily 5 group A member 2): enables, IDA PMID:15205472
- ZNF513: enables, IDA PMID:20797688; IBA; IEA
- FLI1 (Fli-1 proto-oncogene, ETS transcription factor): enables, IDA (has input NR4A1) PMID:31146003
- ZNF281 (zinc finger protein 281): enables, IDA PMID:10448078
- GATA6: enables, IDA PMID:18177748; IDA PMID:19666519; IDA PMID:20206639; IDA PMID:9566909; 1 more
- THRA: enables, IDA PMID:18052923; IEA
- HOXC13: enables, IMP (has input UniProtKB:Q6KAS7) PMID:27506447
- XRCC5: enables, IDA PMID:18809223
- HINFP: enables, IDA PMID:14752047; IDA PMID:15541338; IDA PMID:15988025; IDA PMID:17974976
- PAX2: enables, IDA PMID:16368682; IDA PMID:16735463; IDA PMID:19048125; IDA PMID:9178767
- MTERF3: enables, IDA PMID:17662942
- JUN: enables, IDA PMID:14645924; IDA (has input PRKN) PMID:21113145; IDA PMID:22083952; IDA PMID:24623306; 3 more
- FOXJ1: enables, IDA PMID:9096351; IEA
- TP73: enables, IDA PMID:16343436; IEA
- KDM5A: enables, IMP (has input BRD2) PMID:18270511

Genes annotated directly: enables, IEA (37):
- SOX9 (SRY-box transcription factor 9)
- CIART (circadian associated repressor of transcription)
- IRF2 (interferon regulatory factor 2)
- TFCP2 (transcription factor CP2)
- CEBPD (CCAAT enhancer binding protein delta)
- IRF4 (interferon regulatory factor 4)
- CREB1 (cAMP responsive element binding protein 1)
- HOXA13 (homeobox A13)
- ZNF148 (zinc finger protein 148)
- IRF3 (interferon regulatory factor 3)
- E2F1 (E2F transcription factor 1)
- FOSL2 (FOS like 2, AP-1 transcription factor subunit)
- IRF6 (interferon regulatory factor 6)
- TP63 (tumor protein p63)
- ISL1 (ISL LIM homeobox 1)
- HDAC1 (histone deacetylase 1)
- FOXF1 (forkhead box F1)
- IRF5 (interferon regulatory factor 5)
- NFATC2 (nuclear factor of activated T cells 2)
- FEZF1 (FEZ family zinc finger 1)
- IRF8 (interferon regulatory factor 8)
- CBX4 (chromobox 4)
- LHX3 (LIM homeobox 3)
- RAD23B (RAD23 nucleotide excision repair protein B)
- HNF1B (HNF1 homeobox B)
- IRF7 (interferon regulatory factor 7)
- AGO1 (argonaute RISC component 1)
- PRDM1 (PR/SET domain 1)
- SREBF2 (sterol regulatory element binding transcription factor 2)
- FEZF2 (FEZ family zinc finger 2)
- IRF9 (interferon regulatory factor 9)
- RARA (retinoic acid receptor alpha)
- CCNT1 (cyclin T1)
- EZH2 (enhancer of zeste 2 polycomb repressive complex 2 subunit)
- CDK9 (cyclin dependent kinase 9)
- RXRB (retinoid X receptor beta)
- TFCP2L1 (transcription factor CP2 like 1)

Genes annotated directly: enables, IBA (67):
- ZNF521 (zinc finger protein 521)
- ZNF827 (zinc finger protein 827)
- ZNF484 (zinc finger protein 484)
- PRDM10 (PR/SET domain 10)
- ZNF91 (zinc finger protein 91)
- ZNF585A (zinc finger protein 585A)
- ZNF473 (zinc finger protein 473)
- FOXN1 (forkhead box N1)
- MAEL (maelstrom spermatogenic transposon silencer)
- ZNF48 (zinc finger protein 48)
- VSX1 (visual system homeobox 1)
- AHRR (aryl hydrocarbon receptor repressor)
- ZNF594 (zinc finger protein 594)
- ZUP1 (zinc finger containing ubiquitin peptidase 1)
- ZNF493 (zinc finger protein 493)
- ZNF33A (zinc finger protein 33A)
- ZNF208 (zinc finger protein 208)
- ZNF668 (zinc finger protein 668)
- ZNF721 (zinc finger protein 721)
- ZNF840P (zinc finger protein 840, pseudogene)
- TBL1Y (transducin beta like 1 Y-linked)
- ZNF462 (zinc finger protein 462)
- ZNF407 (zinc finger protein 407)
- ZNF615 (zinc finger protein 615)
- ZNF841 (zinc finger protein 841)
- ZNF112 (zinc finger protein 112)
- ARID4A (AT-rich interaction domain 4A)
- ZNF43 (zinc finger protein 43)
- ARID4B (AT-rich interaction domain 4B)
- ZNF319 (zinc finger protein 319)
- ZNF99 (zinc finger protein 99)
- BAHD1 (bromo adjacent homology domain containing 1)
- ZNF845 (zinc finger protein 845)
- ZNF717 (zinc finger protein 717)
- ZNF225 (zinc finger protein 225)
- ZNF384 (zinc finger protein 384)
- ZNF782 (zinc finger protein 782)
- ZNF629 (zinc finger protein 629)
- ZNF229 (zinc finger protein 229)
- ARID5A (AT-rich interaction domain 5A)
- ZNF814 (zinc finger protein 814)
- ZNF544 (zinc finger protein 544)
- ZNF224 (zinc finger protein 224)
- ZNF226 (zinc finger protein 226)
- ZNF574 (zinc finger protein 574)
- ZNF850 (zinc finger protein 850)
- ZNF197 (zinc finger protein 197)
- ZNF786 (zinc finger protein 786)
- SOHLH1 (spermatogenesis and oogenesis specific basic helix-loop-helix 1)
- ZNF267 (zinc finger protein 267)
- ANKRD23 (ankyrin repeat domain 23)
- ZNF836 (zinc finger protein 836)
- ZNF227 (zinc finger protein 227)
- ZFP62 (ZFP62 zinc finger protein)
- ZNF600 (zinc finger protein 600)
- ZNF658B (zinc finger protein 658B (pseudogene))
- ZNF268 (zinc finger protein 268)
- ZNF770 (zinc finger protein 770)
- PER3 (period circadian regulator 3)
- ZNF507 (zinc finger protein 507)
- ZNF585B (zinc finger protein 585B)
- ZNF33B (zinc finger protein 33B)
- ZFP64 (ZFP64 zinc finger protein)
- ZNF606 (zinc finger protein 606)
- POGZ (pogo transposable element derived with ZNF domain)
- ZNF107 (zinc finger protein 107)
- ZNF729 (zinc finger protein 729)

Genes annotated directly: enables, ISS (10):
ZBTB20, KLF17, TFE3, NCOR1, SUV39H2, ZNF568, CARM1, BMAL1, POU2F2, MEF2C

Genes annotated directly: enables, ISS; IEA (30):
ATF5 CRY2 DHX36 DLX2 DLX3 EGR2 FOXC2 FOXI1 FOXO3 GLIS2 KLF15 KLF4 MAFK MSX2 NFATC4 PAX6 PIAS1 RNF10 SFPQ SOX10 SOX11 SOX12 SOX17 SOX4 SOX7
SUV39H1 TAL1 ZBED4 ZBED6 ZBTB46

Complexes and other annotated entities (4):
- E2F4-DP1 transcriptional regulator complex: enables, IDA PMID:23934193
- L3MBTL1 complex: enables, IDA PMID:17540172
- bZIP transcription factor complex, ATF1-ATF4: enables, IDA PMID:12871976
- E2F1-DP1 transcription factor complex: enables, IDA PMID:23934193
